Disease: Polycystic Kidney, Type 1 Autosomal Dominant Disease
Species: Homo sapiens
Database: DisGeNET, all sources
UMLS: C0887850
Class: Congenital Abnormality

Score 0.3 or more (8):
PRKCSH, MYC, PKD1, PKD2, PPARG, GANAB, BRD4, ANKS6

Score 0.1 to 0.3 (2):
- UCP2 (uncoupling protein 2)
- SEC63 (SEC63 protein translocation regulator)
